delta(3)-delta(2)-enoyl-CoA isomerase activity
Drosophila melanogaster, Gene Ontology annotations

Catalysis of the reactions: a (3Z)-enoyl-CoA = a 4-saturated (2E)-enoyl-CoA or a (3E)-enoyl-CoA = a 4-saturated (2E)-enoyl-CoA.

Identifier: GO:0004165
Synonyms: delta3-cis-delta2-trans-enoyl-CoA isomerase; delta3-delta2 enoyl-CoA isomerase activity
Parent terms: is a intramolecular oxidoreductase activity, transposing C=C bonds
Aspect: molecular function
Evidence codes: IBA biological aspect of ancestor; IEA electronic annotation; ISS sequence or structural similarity

Genes annotated directly (4):
- CG4592 (uncharacterized protein): enables, IEA; ISS
- CG4594 (uncharacterized protein): enables, IEA; ISS
- CG4598 (uncharacterized protein): enables, IEA; ISS
- Dci (Dodecenoyl-CoA delta-isomerase): enables, IEA; ISS; IBA
